Disease: Squamous Lung Dysplasia
Species: Homo sapiens
Database: DisGeNET, all sources
UMLS: C1336084
Class: Neoplastic Process

Score below 0.1, mostly text-mined (8):
- DSG3 (desmoglein 3)
- EGFR (epidermal growth factor receptor)
- ERBB2 (erb-b2 receptor tyrosine kinase 2)
- MCM2 (minichromosome maintenance complex component 2)
- RARB (retinoic acid receptor beta)
- SOX2 (SRY-box transcription factor 2)
- TP53 (tumor protein p53)
- MIR34C (microRNA 34c)
